# lateral wall of outer hair cell

Organism: Canis lupus familiaris
Source: Gene Ontology annotations
Aspect: cellular component
Evidence codes: IEA electronic annotation

The lateral wall of an outer hair cell (OHC) is a unique trilaminate composite consisting of the plasma membrane, an underlying cytoskeletal network containing an actin-spectrin cortical lattice, and an adjacent system of circumferential lamellar organelles known as the subsurface cisternae.

Genes annotated directly (1):
- SLC26A5 (solute carrier family 26 member 5): located in, IEA

Identifier: GO:0120249
Synonyms: outer hair cell lateral wall
Parent terms: is a lateral part of cell
